3',5'-cyclic-GMP phosphodiesterase activity
Drosophila melanogaster, Gene Ontology annotations

Catalysis of the reaction: 3',5'-cyclic GMP + H2O = GMP + H+.

Identifier: GO:0047555
Synonyms: 3',5' cyclic-GMP phosphodiesterase activity; cGMP phosphodiesterase activity; cGMP-specific phosphodiesterase activity; cyclic GMP phosphodiesterase activity; guanosine cyclic 3',5'-phosphate phosphodiesterase activity
Parent terms: is a 3',5'-cyclic-nucleotide phosphodiesterase activity
Child terms with annotated genes: calmodulin-activated dual specificity 3',5'-cyclic-GMP, 3',5'-cyclic-AMP phosphodiesterase activity (1); calmodulin-activated 3',5'-cyclic-GMP phosphodiesterase activity (1)
Aspect: molecular function
Evidence codes: IBA biological aspect of ancestor; IDA direct assay; IEA electronic annotation; ISS sequence or structural similarity

Genes annotated directly (6):
- dnc (dunce): enables, IBA
- Pde11 (Phosphodiesterase 11): enables, IDA PMID:15673286; IEA; IBA
- Pde1c (Phosphodiesterase 1c): enables, IDA PMID:15673286; IEA
- Pde6 (Phosphodiesterase 6): enables, IDA PMID:15673286; IDA PMID:16232123; IDA PMID:18503409; IEA; 1 more
- Pde8 (Phosphodiesterase 8): enables, IBA
- Pde9 (Phosphodiesterase 9): enables, IEA; ISS; IBA
